Transcription factor: Kdm6a (lysine (K)-specific demethylase 6A) (part 4 of 4)
Species: Mus musculus
Database: TFLink, small- and large-scale evidence

Targets, continued:
Tmem50b, Triap1, Or9m1b, Apba1, Gas2l1, Nudt6, Hdac7, Riok3, Mgat4c, Ascl4, Zfp696, 2310034G01Rik, Card14, Atp5f1a, Trappc10, Tbck, Mapk14, Sema6c, Rfx2, Arrb2, Abhd13, Snta1, Meiob, Zfpl1, Zfp37,
Abcd1, Med26, Gm21992, Pus3, Pigr, Mea1, Gapdh, Pde10a, Gmpr, Cnpy1, Rbak, Rflnb, Sfr1, Optn, Nek3, Psmb1, Rab11fip3, Slc10a5, Rnf130, Ssna1, Hoxc9, Zfp36l2, Ptx4, Myg1, Vezf1,
Atp6v0d2, Inpp4b, F3, Fmo5, Myd88, Ca2, Zfp120, Ccne2, Lrrc30, Smn1, Rps25, Zscan10, Ift27, Gm10447, Sowahd, Hif1a, Tanc2, Stambpl1, Slc6a21, Alpk2, Fam114a2, Zmynd15, Rnf149, Fbxw8, Vps54,
Smim19, Nmt2, A930003A15Rik, Slc25a20, Pmepa1, Ptprj, Alg14, Trib1, Cacybp, Zfp68, Naaladl1, Rictor, Chst2, Gtf3c2, Btf3l4, Ctcf, Erich3, Arhgap11a, Apoc2, Mmadhc, Bcap31, Slc7a3, Ppif, Epm2aip1, Tmem9,
Hsdl2, Rtraf, Etv3, Slc6a18, Tnfrsf9, Sft2d2, Ms4a19, Rsph3a, Stau1, Recql5, Ppp1r13l, Tep1, Cpt1a, Ccn5, Derpc, Prpf3, Naa50, Gps1, Inafm1, Galnt9, Scly, Mapk13, Pde6d, Nubp2, Aatk,
Tbce, Tcea1, Gpatch4, Setd7, Pitx1, Spint2, Pinx1, Msh5, Lama3, Eif4e2, Atp13a1, Ppara, Dpf2, Spryd3, Tpcn2, Lef1, Efcab14, Hps1, Zfyve21, Bach2, Tfap4, Zfp764l1, Bub1, Mrs2, Cdca4,
Znhit1, Echdc1, Eprs1, Zfp933, Stub1, Thra, Arl16, Creb3, Scp2, Dpp9, Fbxo8, Cyp2c70, Slc28a2, Ulk4, Ppp1r9a, Map2k7, Rpusd4, Htatsf1, B4galnt4, Slc23a4, Slc25a42, Otulinl, Unc93a2, Gatad2a, Wbp11,
5730507C01Rik, Epha2, Ldhd, Pla2g6, Dtymk, Upf3b, Dnah14, Zfp119b, Fstl3, Xkr9, Tmem139, Hp1bp3, Rph3al, Sema3e, Trappc6a, Osbpl5, Spg21, Apbb1ip, Snx16, Naxe, Gstz1, Myc, Stap2, Borcs8, Srpk3,
Zfp11, Nxt2, Ftl1, Usp20, Nobox, H1f5, Thtpa, Spin1, Opcml, Dars2, Rad17, Spag5, Reps1, Thap2, Trim13, Npepl1, Smyd4, Stx2, Fam110b, Stk11, Nudt21, Col8a1, Smad1, Nfic, Casp3,
Lamc2, Sox11, Tpd52, Ppp5c, Zfp579, Scaf8, Wdr35, Ivns1abp, Krtap2-22, Mogat2, Mettl27, Spata2l, Hnrnpll, Kcnc4, Golga7, Glis3, Lypd8, Cbx1, Kmt5a, Plk1, Rsrc2, Aipl1, Gm10722, Nid2, Asb3,
Gsdmd, Galp, Zfp691, Basp1, Carmil1, Vps52, Nkiras1, Meioc, Garem1, Lrrc75a, Slx4, Usp30, Ankle2, Ccdc73, Rnf111, Scfd2, Tdg, Actn1, C1qtnf12, Proser2, H2ac18, Lmo2, Asic3, Ttll9, Btbd10,
Efcab9, Hadh, Crb3, Cby1, Apc, Pex12, Rnf113a1, Nos3, Med30, Islr2, Sptlc2, Tent5c, Trim35, Map4k2, Pgpep1, Gm1123, Ccdc88a, Inpp5k, Lrrc36, Wnt4, Septin4, Commd6, Apod, Dhodh, Acat2,
Clcn3, Usp21, Reps2, Ndc1, Ccl17, Wdr48, Gm49342, Fnta, Pafah1b3, Zfp827, Hyal1, Rab34, Prss42, Ewsr1, Fam98b, Zfhx2, Polr1b, Slain1, Ccdc120, Vps13a, Tm7sf3, Prex1, Mecom, Myf5, Aqp11,
Cyp2d34, Ttc19, Abhd14b, Cldn4, Saal1, Cdh24, Dcph1, 4930544D05Rik, Prpsap2, Eef2kmt, Naip5, Cimip3, Cars2, Naglu, Camk1d, Foxo4, Kif18a, Ppl, Gng12, Fam151a, B4galnt1, Morn5, Rbm15, Ciart, Ift122,
Prr7, Gm16253, App, Esr1, Heg1, Snap29, Sec24b, Ddx1, Tjap1, Zfpm1, Gm26620, Akr1c14, Eef1akmt3, Pfdn2, Srek1ip1, Ifit1bl1, Zfp839, Rap2a, Npepps, Ndufaf1, Brpf3, Hsf2bp, Bmf, Mab21l4, Ptgfrn,
Gpbp1, Napsa, Dnajb4, Bckdha, Smim3, Skp1, Farsa, Mrto4, Mgarp, Snph, Itgb1, Ankrd16, Gm26920, Mink1, Rnf182, Sdhaf2, A530084C06Rik, Pmpcb, Hexa, Gm13889, Sack1g, P4hb, Sumo2, Ezh2, Pik3r4,
Dusp3, Dph2, Brip1, Supt4a, Nr1d1, Angptl2, Prkaa2, Prxl2c, Cyp4f13, Mef2a, Golim4, Rabgap1, Bsdc1, Aldh5a1, Git1, Ptcd2, Bcl2l15, Fry, Gm43552, Vps28, Gdpd5, Nisch, Psmd2, Gm42878, Osbp,
Mertk, Haus2, Pglyrp1, Fnbp4, Cfap251, Ddx42, Fam120c, Endod1, Kalrn, Stoml1, Cd320, Rbm44, Zdhhc18, Etfbkmt, Fam217b, Ccdc167, Rab12, Acat1, Cd247, Sp4, Slc25a51, Daxx, Vipr1, Commd3, Hdhd5,
Kansl2, Pard3b, Timm10, Mdh2, Acbd3, Emp3, Rd3, Sqor, Ehbp1l1, Tmed7, Plaa, Mettl26, Ift20, Dennd2c, Rnf25, Nherf4, Gper1, Polr2b, Mybpc2, Actr1a, Grhpr, Pigf, Rnf135, Cyp8b1, Toe1,
Trim25, Eif4a3, Armc1, Efcab15, Ikzf5, Aldoa, Tmem50a, Fosl2, Lysmd4, Alg6, Ccnt1, Dpyd, Ccser2, Rfng, Ephx1, Vcf1, Slc25a10, Cd160, Obi1, Lig1, Zfp281, Trmt10a, Osbpl8, Amhr2, Xylt1,
Fam180a, Bbs7, Ccdc137, Hnmt, Scx, Melk, Entpd7, Psmg4, Gcnt3, Cntrob, Cul1, Tmem237, Sirt7, Asgr1, Oit3, Pcmtd1, Ncdn, Zfp30, Tmem178, Sf3b6, Eif1ad10, Btaf1, Bok, Trib2, Adh6a,
Susd4, Lrrc46, Wdhd1, Rpf1, Eps15l1, Tbc1d1, Fxr1, Zfp608, Gabra2, Tubb3, Fam24a, Sun3, Plppr2, Twf2, Sdk1, Mamdc4, Xntrpc, Txndc2, Glt8d2, Diaph2, Tent2, Fem1b, Slc43a1, Unc13c, Lrrc4c,
Ceacam10, Zmym3, Lonp2, Slc16a3, Shq1, Clpb, Celf5, Hes2, Pld6, Mamstr, Sdad1, Ube2d2b, Tgif2, Npc1, Rfk, Wdr41, Laptm4b, Osgin2, Depdc1a, Zfp27, Taf10, Tdpoz4, Gon4l, Hoxc6, Rbm6,
Ccdc174, Mdm2, Mrps31, Ap3b2, Ccdc169, Nup93, Arhgef4, Mki67, Adrm1, Ptpn13, Gabpb2, Itm2b, Elp5, Chchd2, Slc28a3, Akr7a5, Dnpep, Gpt, Obsl1, Ddx56, Hgs, Fat1, Hlcs, Washc2, Impa1,
Hmmr, Pgf, Adgrg5, Lamtor2, C4b, Pnkp, Ssu2, Med6, Cnot9, Zfp708, Zc2hc1a, Fbxl17, Mb21d2, Cenpv, Rnf32, Cdk20, Abcb6, Ppp2r5c, Phactr2, Sclt1, BC025920, Slc5a11, Rplp0, Tmem41a, Tox,
Adam18, Ccr2, Rnf115, Ncf1, Far1, Sf3a2, Selenoo, Calr4, Cherp, Bricd5, Isoc2a, Gm10762, Slc25a41, H1f10, Rnft2, Nudcd3, Cdh22, Zfp106, Trpm8, Ier3ip1, Trpt1, Ing2, Nt5dc3, Kif1c, Mbd2,
Wdr6, Tm4sf4, Tfdp2, Ppan, Rorc, Pitpnm2, Bcl2l2, Sspn, Il6, Psma4, Cnot4, Edn3, Dlx2, Hexim1, Rfx5, Srcap, Ccdc102a, Ccdc163, Tff1, Blvra, Tmem240, Oxa1l, Vstm5, Slc39a14, Kif2a,
Kiaa0100, Rdh7, Zfp458, Hinfp, Akr1e1, Necap1, Nherf1, Tgoln1, Ier2, Slco2b1, Kctd10, Tnip1, Kdf1, Usp4, Bend6, Tob2, Kcnk6, Pmp22, Ppip5k1, Ndufa1, Ubtd2, Sac3d1, Tmem238l, Grid2ip, Mosmo,
Apaf1, Engase, Lrch1, Cox20, Nucb1, Ltv1, Marcks, Gdpd2, Med20, Garin1b, Lrrc47, Pgrmc1, Helq, Syn3, Nsun3, Sdha, Pdxp, Nop14, Fastkd3, Mpped2, Aqp5, Kdm5b, Ccnjl, Mro, Ap5z1,
Ugp2, Atf7ip, Lcorl, Zmat1, Uchl3, Zfp143, Cntd1, Slc2a13, Clec7a, Slc9d1, Zfp972, Osbpl1a, Psmc5, Bcr, Fam193a, Zfx, Slc28a2b, Arhgap44, Ufl1, Caprin1, Aldh6a1, Cep290, Rbm4b, Map3k6, Csnk1g1,
Rrs1, Ubl3, Trpa1, Slc8b1, Zfp7, Tmem14a, Npffr2, Kifc2, Sack1c, Pde7b, Rab7, AW146154, F11r, Elf3, Usp43, Cul4b, Psma8, Dedd, Pttg1, Lrrc57, Hsf4, Tbx3, Birc2, P3h1, Txndc16,
Npc2, Smarcad1, Tcea3, Srpk2, Eps8l1, Atp6v0e, Rapgef6, Dcst1, Syne4, Zfp101, Rps18, Ergic2, Mfsd1, Arrdc3, Mtbp, Nanos1, Daw1, Sorbs3, Rab31, H3-3a, Or3a1d, Gpr85, Sepsecs, Sod3, Dhps,
Elk4, Ppm1d, Hsdl1, Acap2, Taf5, Cyp4f39, Bnip3l, Wdsub1, 4931422A03Rik, Get1, Sesn3, Ephb6, Dvl1, Gpr35, Ifnl2, Klhl12, Tuba3a, Gck, Prmt9, Rangap1, Dis3l, Pou6f1, Fam43a, Dcun1d1, Chrng,
Cenpm, Cyyr1, Art3, Mier1, Ccdc17, Krt16, Psme4, Adgrg6, P3h2, Eef1e1, Atosa, Zbtb2, Tarbp2, Samm50, Smim10l1, Mgat4b, Cenpa, Stc2, Tmsb15b1, Syce2, Rfx4, Slc2a4, Man1b1, Bag5, Msl2,
Vac14, Chd1l, Rdh1, Micu2, Asb18, Ppme1, Rps11, Ntmt1, Galns, Prss32, Slc37a4, Shroom1, Arhgap39, Cwc15, Slc6a9, Exosc2, Mettl2, Mfap1b, Fgd5, Emc10, Gpd1l, Uchl1, Wrap53, Wdr59, Def8,
Rtf2, Wdr19, Lman2, Upf3a, Abhd4, Wbp1l, Prdm16, Lpar1, Wdr47, Mvb12a, Cdc26, Dcaf6, Serinc4, Dcaf1, 1700069L16Rik, Kank3, Lemd2, Serhl, Entrep3, Marchf9, Slc3a1, Or6b2b, Lenep, Pex1, Dcaf7,
Gstm3, Nxn, Ifit1bl2, Pfkfb3, 4930408O17Rik, Thbs1, Mfap3, Mlycd, Spcs3, Nemf, Mphosph8, Whamm, Rps3a1, Cyp24a1, Naa80, Slc5a6, Pfkfb2, Plxna2, Nfkbiz, Clspn, Mospd2, Prps1, Dtx4, Pla2g2e, Mphosph10,
Mcl1, Zbtb10, Alpl, Vps4a, Cpsf4l, Robo1, Ercc6l2, Upk3bl, Tmem120a, Zdhhc2, Mterf3, Ankfy1, Mzt1, Tha1, Polm, Mrpl30, Dab1, Polr3g, Mapkbp1, Fh1, Gtf2f2, Tfr2, Tunar, Cbx6, Gm20517,
Rpl17, Foxred2, Glmn, Ipp, Ercc6l, Fibp, Knop1, Sf3b4, Heatr3, Thoc2, Auts2, Rwdd2a, Fos, Vkorc1l1, Mark2, Cdkl2, Timm44, Endog, Rasa4, Dyrk4, Decr2, Nomo1, Gsta5, Lrrc8c, Ift52,
Ttc9, Akap8, Ehd1, Tada2b, Nqo2, Stam, Gja3, Ube3b, C1galt1c1, Psme1, Mrnip, Pamr1, Ly6l, Setmar, Prelid3b, Top2a, Psme2, Flii, Tmem126a, Cep19, Uqcrh, Lrrc71, Ndufa10, Sox4, Slc25a15,
Eefsec, Isoc2b, Vgll4, Exoc5, Tmem131, Msx1, Myadml2, Bsg, Man2b2, Zfp94, Rps5, Lhx6, Nosip, Pum1, Metap2, Cidea, Ly96, Hipk1, Mib1, Rnpep, Hccs, CK137956, Lhx9, Ttll12, Gfra1,
Nsd2, Mlxip, Tgfbr3l, Rbbp8nl, 3110001I22Rik, Ikbip, Foxq1, Mroh8, Klf16, Camta2, Rab1b, Dph6, Epb42, Mt1, Ifnz, Psat1, Pigx, Itpr3, Tubb5, Ppm1k, Tgm1, Atp6v0a1, Dnajc14, Tmem253, Hgsnat,
Magix, Hoxa3, Foxn2, Cd59a, Cdc25c, Gnpnat1, Aoc1, Rbpms2, Hnrnpul1, Rpa1, Slc43a3, Cxcr2, Dbp, Mrpl38, Heca, Stbd1, Smpd3, Ablim1, Gga2, Gng14, Arl1, Cdk5rap3, Ptch1, Igf2bp2, Mtmr9,
Cdc23, Clec4g, Cd44, Alox5, Cox5b, Ltn1, Cnot6l, Map3k1, Fuca2, Ch25h, Spint5, Hpse, Timm8b, Coro1b, Mgat4a, Trim21, Copz1, Gpt2, Gm21961, Prcp, LTO1, Rbms1, B4galt3, Med13, Tmem63a,
Rcbtb1, Dnaja1, Mcrs1, Rmc1, Colgalt1, Incenp, Lyrm1, Trpc1, Cnppd1, Aak1, 2010106E10Rik, Acyp1, Wdr76, Rps10, Il4i1, Fzd5, Fkbp15, Ufsp1, Rhobtb1, Grm8, Adamtsl5, Ctps1, Anapc13, Podn, Kcnn2,
Sfta2, H6pd, Fndc4, Ppt2, Sytl4, Zfp318, Deptor, Terf1, Prkx, Ddx50, Ccne1, Kat2b, Ddx54, Mta1, U90926, Chn2, Ppp6c, Efcab12, Gm20695, Septin8, Pex3, Usp2, Fam13a, Ly75, Mylk3,
Traip, Samhd1, Tmem170b, Poll, Wdr81, Nop2, Nelfa, Adarb1, Apela, Senp5, Hs1bp3, Lmbr1, Mynn, Lxn, Mutyh, Podxl, Gnl3, Cox15, Zbp1, Fam187b, Otud3, Bdp1, Foxo6, Sec61g, Pilrb2,
Lpcat1, Mfhas1, Sh3glb2, Fbxl4, Garin5a, Zswim1, Kdm2b, Lmf1, Ino80, Rundc3a, Plk2, Mtcp1, Urgcp, Mlh3, Ints3, Fam162a, Pvalb, Rasgef1a, Stim2, Brox, Csnk1a1, Rabepk, Krabd3, Pgrmc2, Ero1b,
Cpm, Gsk3a, Pam16, Zfp267, Vars2, Nr1h4, Smim11, Dact3, Larp1b, Tap1, Rln3, Cptp, Themis3, Strip2, Ankrd42, Tmem70, Ribc2, Angptl8, Ugt2b5, Rbsn, Macroh2a1, Papln, Phldb3, Pars2, Eif3l,
Slc39a1, Cox5b-ps, Ctnnbip1, Gtf2h2, Barx2, Ctsd, Ttll7, Dpf1, Efcab11, Exoc6, Ppil3, Il10rb, Tmx2, Rnase4, Bag2, Ndufb2, Fn3krp, Srsf7, Casz1, Ulbp3, Tmem167b, Alg11, Dennd2d, Rad54l, Stx16,
Mrps18a, Ormdl1, Fgfr3, Sppl3, Polr1e, Arl8a, Letmd1, 2810021J22Rik, Scaf4, Rpl36-ps4, Cxcl3, Prr14, Ngly1, Snx10, Plekhm3, Zeb2, Tmed9, S100a10, Uhrf2, Ankar, Fxyd1, Ikbke, Stk38, Inf2, Bcam,
Mtmr12, Clcnka, Thoc6, Arg2, Polr2g, Dmac2, 9530068E07Rik, Pcgf1, Gm10645, Dync1li1, E2f4, Fbxo28, Slc17a9, Ddx17, Pcgf5, Zfp472, Rhou, Vma22, Nsg1, Slc25a1, Cdon, Zfyve16, Pnisr, Xbp1, Nprl2,
Strip1, Tcte3, Gorasp1, Rdh16f1, Vmp1, Rogdi, Rae1, Fam78a, Ogfod1, Trex2, Lhx3, Rpl21, Nectin1, Cab39l, Smndc1, Cst3, Mcm7, Cog4, Dok7, Mrpl42, Mgst2, Zbtb8b, Tnfrsf1b, Fbxo47, Anxa4,
Fggy, Hepacam2, Ppp2r3a, Sc5d, Ptpra, Tcf19, Mtcl1, Pheta2, Rnf128, Ficd, Opa3, Pycr1, Cklf, Ppp4r2, Cdh13, Slc6a20a, Shpk, Pdzd8, Eml4, Naa25, Fastk, Rac3, Jpt1, Rcl1, Gm9922,
Zfp185, Tipin, Leap2, Lrrc1, Rdh14, Ldb3, Olfml2b, Gm26897, Tlx2, Acer1, Snx29, Aurkb, Anks1, Bcl2l14, Rps7, Sez6l2, Gmfg, Ncapg2, Mcm10, Akip1, Zfp935, Zbtb26, Zfp574, Siae, Gskip,
Rapsn, Zfp292, Hebp1, Rnd3, Atf2, Abcb1a, Lratd1, Csnk1g3, Oasl1, Aimp1, Ireb2, Srp9, Magoh, Lsm11, Hspbp1, Galt, Wdr43, Kctd12, Prkce, Smlr1, Yae1d1, Tmcc2, Lasp1, Chrnb2, Arhgap42,
Atp8b5, Fads6, Tcerg1l, Ncstn, Hsd17b11, 1700109H08Rik, Hck, 1700056E22Rik, Polr3a, Pde12, Pip4k2c, Rreb1, Rnf44, Tab3, Slc9a8, Ccdc47, Exoc2, Msl1, G3bp1, Igsf11, Faxdc2, Prdx3, Hoxc10, Luc7l, Cnnm4,
Ldlrad2, Adcy9, Nol6, Clec2e, Nudt18, Rab11fip2, Sp100, Mthfd2l, Aph1c, Hoxa1, Tldc2, Cttn, Taar4, Srgap3, Synj1, 4933427D14Rik, Mturn, Mcoln1, Zswim9, Rps9, M6pr, Khk, Pnpla2, D5Ertd579e, Cyp2c68,
Sh3gl1, Spock1, Ccnj, Mkrn1, Rsph9, Fpgt, H1f9, Pde11a, Sdcbp2, Spaca7, Nop56, Prmt6, Ppp1r10, Atp7a, Kif13b, Cks1b, Six1, Zfp51, Sox9, Ppard, Bdkrb2, Plag1, Jag1, Coa3, Hsd11b1,
Aasdh, Commd2, Eif6, S100a6, Bcl2l13, Nr0b1, Ndufc2, Gng5, Clrn3, Shkbp1, Nudt12, Atxn7l3, Pex10, Nufip2, Atp10d, AI606181, Gabrb3, Prpf4b, Ythdf3, Decr1, Map3k9, Zfp40, Lcor, Gabarapl2, Nkap,
Pvr, Tprn, Ap5b1, Cd47, Capns1, Asph, 2200002J24Rik, Zfp697, Aldh18a1, Ambra1, Man2a1, Gabpa, Hectd1, Ugt1a6a, Isx, Pigk, Tnfaip1, Zfp462, Cep112, Eif3d, Mrpl36, Efhd1, Ehbp1, Nap1l1, Cpsf1,
Slc25a11, Wdr93, A730015C16Rik, G6pc3, Fdxacb1, Cysrt1, Epha10, Ffar1, Cdc42, Slc25a29, Rbm18, Vmn1r69, Rpl12, Swi5, Capza1, Taf5l, Lamp1, D2hgdh, Dennd2a, Thnsl2, Spata31e2, Itga1, Esrrg, Prdx5, Tmigd1,
Pnpla7, Xylt2, Ints8, Gm9955, Eci2, Ctif, Rnf212, Usp36, Pip5k1b, Ube2v1, Nit1, Mga, Lyrm4, Olfml2a, Slc25a30, Gm4779, Rasal3, Mpi, H2bc21, Hyou1, Doc2b, Sema3c, Smim31, Tpsg1, Exoc1,
Grip2, Ppp1r9b, Efcab5, Rrp1, Nucks1, Vps29, Ulk3, Adamtsl1, Smim13, Tbc1d2, Bicd1, Ap4s1, Irak4, Ddx49, Als2cl, Sharpin, Btbd8, Sppl2a, Catsperg1, Ahcy, Atrx, Slc4a4, Acot12, Dgcr8, Scd1,
Muc5ac, Slc22a23, Zbed4, Tmem165, Myb, Med31, Cybc1, Spr, Tagln2, Suv39h2, Pxmp2, Lyrm2, Mrfap1, Nkd2, Mex3c, AI987944, Hjurp, Kbtbd3, Col3a1, Rsl1d1, Rragd, Alg2, Rgcc, Trpc4ap, Sympk,
Parm1, Ddx10, Miip, Ccnl1, Grwd1, Lrrc8b, Gm21738, Dars1, Ankrd13d, Ngef, Cds1, Lrp3, Pfkl, 1110004F10Rik, Hexim2, Tbc1d25, Ctrc, Nubp1, Mettl14, Haus5, Nek11, Ccr9, Piezo1, Rabep2, Tnfaip8l3,
Asxl2, Gm28042, Insc, Dffa, Pbld2, Faim, Ang, Dsg2, Agpat4, Top1mt, Adgrg1, Insrr, Arid5a, Alkbh4, C1qtnf2, Actr1b, Gm10719, Cactin, Sft2d1, Eif1ad, Pygl, Adamts5, Dsp, Rassf4, Sf3a1,
Zfp202, Trp53i13, Srp68, Acsbg1, Smad2, Manf, Osr1, Agbl5, Mafk, Clk3, Oxld1, Cacna2d1, Agpat3, Ap1s3, Plcb1, Cep41, Gnb1, Herpud1, Rnaset2a, Pomt2, Ptpn23, Atp5mc1, Zfp266, Fa2h, Cep44,
Golga7b, Pdss2, Kdm4b, Pard3, Kctd15, Zfp395, Jkamp, Tbp, Rps26, Brd7, Adgra3, Tnni3, Slc60a2c, Manbal, Rnf167, Dtx1, Mien1, Traj53, Wdr83os, Tbc1d2b, Usp37, Ptp4a1, Tnfsf10, Srpk1, Gm10190,
Aar2, Ccl11, Tbca, Chrna2, Cilk1, Fgfr2, Fam149a, Lpcat4, A830031A19Rik, Ap2a1, Pdcl3, Sh3rf2, Gm6658, Polr1f, Mrpl1, Mcph1, Dusp8, Eea1, Plekhj1, Rad9a, Meis2, Cmpk1, Tekt5, Slc5a10, Apon,
Narf, Tsen2, Copg1, Wdr89, Slco3a1, Edem2, Ofd1, H4c1, Armc7, Cycs, Cidec, Flywch1, Nckap5, Foxl2, Sorbs2, Pop1, Zfp65, Anpep, S1pr5, Hsp90ab1, Gpr15lg, Idh3b, Gzf1, Scg2, Runx3,
Bcl9l, Tex13c2, Pom121, Rin1, Pnliprp2, Camta1, Vma21, Trp53rkb, Prss12, Mocs3, Pgap3, Slc9a6, Mios, Mad2l1bp, 2610318N02Rik, Izumo1r, Psmd3, Cisd2, Mndal, Tyw2, Klhl21, Ostm1, Rps6ka4, Prdm15, Gna14,
Rab33b, C1qtnf4, Tub, Dnajc30, Smpd5, Ccdc38, Klhl35, Tlcd1, Sack1d, Zfp46, Csrnp2, Fam53c, Misp3, Hpcal1, Bcl3, Cct6b, Inava, Abcg5, Hsd17b13, Eif2b1, Gpr62, Tbl1xr1, Ppp1r16a, Smap2, Gm5141,
Upf1, Rmdn1, Eny2, Ier5, Zfp629, Gabrd, Cdan1, Golm2, Tedc1, Elf4, Zfp663, Ep400, Ormdl2, Safb, Apol6, Zscan26, Mrpl15, Bend7, Mtx3, Depdc5, Pttg1ip, Ralbp1, Bnipl, Tenm4, Pabir2,
Jmjd1c, Atp6v1h, Sez6, Qtrt1, Pex7, Mobp, Sfxn2, Ppib, Kcnab3, Diaph1, Nbl1, Trim2, Plcg2, Lrrtm1, Ccdc148, Duoxa2, Unc13d, Vrk3, Axl, Phospho1, Vmn1r6, Prcd, Dvl2, Shc4, Nrg4,
Rraga, Slc25a22, Utp11, Rpa3, Cox7a2l, Rps19bp1, Nectin2, Numa1, Krt81, Tmem243, Kctd20, Rsl24d1, Sdhd, Mybl2, Ddx27, Ifrd1, Cnih3, Dbn1, Septin10, Cdc42se2, Tbpl1, Lage3, Mrps7, Usp47, Dpf3,
Lgals9, Letm1, Bend4, Sra1, Tas1r1, Tdp2, Bcl6, Gabra1, Itgb5, Ccdc170, Zfp9, Akr1b8, Prr12, Srp72, Mef2d, Rab21, Dennd6a, Retreg3, Ccsap, Ppa1, Jund, St6gal2, Cdc42bpa, Hirip3, Dhx15,
Arl2, Zfp563, Surf6, Rsph3b, Ino80d, Ghitm, Psma5, Msantd3, Prrc2c, Hsbp1, Aldoart1, Batf2, Tekt1, Ss18l2, Mogat1, Zranb3, Ccdc78, Dync1li2, Mgam, Cubn, Nfkbil1, Marchf4, Catspere2, Xylb, Pof1b,
Dennd4a, Ppp1r12c, Zzz3, Hat1, Slc6a3, Mmgt1, Snu13, Agfg2, Mtch2, Rack1, Hnrnpk, Rpl38, Accs, Zfp28, Defb15, Zfp456, Aatf, Atf6, Mcm4, Misp, Nsf, Yipf6, Slc25a12, Yes1, Ckm,
Stard5, Rab3c, Cavin1, Atp6v1b2, Trmt6, Plekhh3, Lix1l, Cep164, Ica1l, Rassf1, Sh3bp4, Acer2, Alppl2, Phyhip, Prpf38a, Arfip2, Dgkq, Slc10a4-ps, 4933414I15Rik, Gna12, Rtn4ip1, Leprot, Bank1, Arpc5l, Lck,
Arhgef40, Tpgs2, Epsti1, Sik1, Ngf, Mars1, Hexd, Ccdc158, Afm, Dao, Ccdc34, Cdk2ap1, Rybp, Arl6, Nxph2, Arf2, Zfp612, Ifngr2, Sirt1, Pals1, Rasgrp3, 6430548M08Rik, Mfsd11, Slc2a2, Trappc1,
Smim26, Cdc27, Ankrd37, Ints2, Gys1, Pgap1, Faap24, Tpmt, Trmt13, Per3, Atpsckmt, Garnl3, Apol10a, Cd80, Pcmt1, Ldha, Tinf2, Msh6, Lmo7, Siah1b, Fut7, Fgf5, Rgs14, Ebf1, Tex10,
Cept1, Mzf1, Alg10, Gucd1, Micos10, Fyco1, Slc10a2, Uqcrc1, Gpr137c, Smarca4, Plcxd1, Kat14, Mcm8, Tmem167, Chpf2, Megf9, Srrt, Sae1, Atp1b2, Pcgf2, Zbtb43, Pcdh17, Med16, Wdr83, Tomm20,
Grk2, Uck1, Rnf41, Fbxw17, Med27, Nmral1, Kiz, Spa17, Scrn3, Acaa1a, Mfn2, Rnf181, Tmpo, Klhl42, Bin3, Dnajc21, Afmid, Aldob, Pak3, Dync2i1, Trbj2-5, Mark4, Kcnd2, Samd13, Mcc,
Traj40, Sox21, Vcan, Orc5, Tgfbi, Mast2, Nedd9, Hectd2, Ube2b, Patl1, Paics, Trabd2b, Frmd6, Prdm6, Ints6, Uhrf1, Apobec3, Ate1, Met, Fbxo27, Wdr13, Pkd2l2, Gm20458, Gsk3b, Ahi1,
Mfrp, Mcrip1, Kcnab2, Akap1, Slc25a36, Cdk17, Krt20, Ccdc92, Cdhr2, Tbc1d9b, Sapcd2, Dennd1b, Tmem175, Tst, Pcgf3, Hmgb1, Btrc, Ttll1, 2410137M14Rik, Ece1, Kif16b, Foxp1, Xpa, Espl1, Abraxas2,
Mrps6, Nin, Il1rap, Rps2, Gabrp, Cdca3, Bcdin3d, Orai1, Polr3k, Dusp7, Nrap, Gtf2h5, Klhl26, Zfp335, Ube2s, Lrrc61, Elp1, Pogk, Gas2l2, Trio, Armc5, Rhbdd2, Polg, Dpysl5, Aloxe3,
Eif4e1b, Frmd4b, Ezh1, Ido2, Tiam1, Aagab, Cdk10, Cyhr1, Npff, Ets2, Tapbp, Sned1, Il4ra, Mterf1a, Psap, Nfib, Mto1, Cstb, Tcta, Ing1, Vpreb3, Sestd1, Ccdc40, Maoa, Eif4b,
Plec, Cmtm6, Mettl25b, Senp3, Ckmt2, Gm5464, Abhd14a, Uso1, Faap100, Pithd1, Kcns3, Smad3, Ankrd28, Tirap, Lrrc66, Pign, Il12rb2, Stk32b, Kbtbd11, Lin52, Msi1, Txnrd1, Uqcr11, Slc11a2, Rpl31,
Slc31a2, Scyl3, Mylk, Fam13c, Bysl, Amn, Tfap2c, Kiss1, Manba, Rabep1, Suds3, Dera, Polr1has, Gm42957, Aspdh, Rbm10, Pomgnt1, Slc1a4, Guk1, Gucy1b2, Atp2c2, Rpe, Gatad2b, Ppat, Pak6,
Ube4b, Htr5b, Cisd1, Wdr73, Anxa11, Srgn, Nmrk1, Xdh, Plaat5, Arhgef7, Rsad1, Nkd1, Alkbh6, Wdr77, Hacd2, Gnaq, Zfp146, Selenof, Cryl1, Smchd1, Cpd, Mrpl41, Tal2, Gm20431, Cbfa2t3,
Pih1d2, Ppm1a, Arf6, Jtb, Pin1, Hk1, Klhl22, Eef1b2, Bnip1, Ccnk, Gba1, Tmem106b, Rasa1, Parp10, Mep1b, Stat5b, Cdk8, Or5p70, Polr3d, Mgat3, Jakmip1, Ppcs, Tcp11l2, Tff3, 4930519P11Rik,
Timmdc1, Lyz1, Vti1a, Rgs10, Ddx11, Mmp14, Ppp4r3b, Snrnp200, Rmnd5b, Rab29, Abhd18, Dpm1, Cyb5r3, Repin1, Mysm1, Map4k4, Acads, Slc30a9, Rap1gds1, Pdrg1, Usp15, Extl1, Id2, Gpkow, Zfp513,
Tmem200b, Trank1, Magee1, Ap5s1, Mt3, Zfp810, Atp23, Kbtbd6, Shcbp1, Cdr2l, Mtx1, Exosc4, Nhsl1, Als2, Sri, Marchf6, Pprc1, Gm11437, Gm10644, Ccdc138, Fam20a, Plpp5, Scaf1, Scamp3, Uroc1,
Pten, Fbxo2, Mxd3, Lgals4, Bcas2, Clca3a2, Zgrf1, Tex9, Izumo4, Klhdc2, Pear1, Hydin, Nol3, Trim56, Rbm17, Cgrrf1, Skp2, Herpud2, Asb15, Tnfsfm13, Rad1, Lrrc8a, Rrn3, Zfp276, Slirp,
Traj56, Map3k8, Gtpbp1, Dnajc4, Ccz1, Relch, Zfp282, Wdr95, Col7a1, Ppp1r14a, Gm17364, Rbbp4, Mrps12, Rpusd2, Tex26, Timm50, Ap3d1, Psen2, Pygm, Letm2, Abhd17b, Eva1c, Kcna2, Pisd, Adam30,
Arid4b, Golt1a, Pank4, Dag1, Plxnb2, Uba3, Dyrk2, Sycn, Uhmk1, Zfp607b, Txndc5, Efcab3, Cxadr, Eeig2, Rbbp9, Zbtb9, Lrrc51, Cyp17a1, Fam53b, Pcyox1, Tomm22, Xrcc1, Lpgat1, Prr15, Hmgb2,
Zfp975, H2ac25, Ube2f, Mybbp1a, Gm5113, Nkapd1, Kmt2a, Rpl32, Aktip, Zfp114, Arpc1a, Tmem89, Dhx37, Susd6, Atic, Stat3, Copb1, Serpinb9, Tbrg1, Rpl7l1, Csgalnact2, Dapk2, Hnrnpa0, Cd14, Or8g33,
Sh3bgr, Mtg1, Cebpa, Scand1, Kif17, Cd2bp2, Mplkip, Bivm, Lypd8l, Swap70, Apol9b, Lss, Emc9, Gm20503, Jmjd6, Slc1a5, Snapin, Slc34a3, Syne2, Anks4b, Atp6v1g1, Ecd, Rdh5, Tsen34, Adra1d,
Rbpj, Plaat3, Rbm47, Sarnp, Arhgap23, Hebp2, Krtap3-1, Lmtk3, Sdcbp, Uba7, Fnbp1, Rint1, Fkbp5, Gabarapl1, Zfp566, Gna11, Npcd, Taf4, Stard13, Anxa3, H2bc9, Tial1, Ythdc1, Pcyt1a, 1700010B08Rik,
Parn, Phgdh, Lfng, Slc17a2, Nipsnap3b, Tnfaip2, Rabgef1, Pi4k2a, Brwd3, Plaur, Ubap1, Slc44a4, Hivep3, Kctd5, Ppp1r26, Fbxw11, Cbln3, Tmem127, Tmem54, Rps6kc1, Fcgrt, Rnf6, Senp6, Marchf7, Smad6,
Yif1a, Tfcp2l1, Rcor3, Isoc1, Cyb561d2, Sys1, Axdnd1, Usp39, Tmem42, Eif3g, Smpd2, Ogfr, Hnrnpf, Frs3, Asns, Limk1, Micu1, Dip2c, Eml3, Napepld, Slc38a6, Mttp, Tada3, Treml4, Wwp2,
Chordc1, Rpgr, Igf2bp3, Vamp8, Rexo5, Zfp507, Adamts15, Trim11, Mier3, Supt6, Wasf1, Gnpda1, Dld, Snd1, Itpk1, Fam219a, Cdc16, B4galt2, R3hdm4, Edem1, Mas1, Il2ra, Rnf20, Tusc3, H2-T27,
Gmeb1, 4833439L19Rik, Ttyh2, Plau, Prune1, Glcci1, Fbxl13, Rtp4, Boll, Ptpn4, Ucp1, Rbbp7, H13, Asah1, Kif2c, Meak7, Bckdk, Ndufs6, Med1, 4930522L14Rik, Eno2, Tpd52l1, Pramel12, Arl2bp, Gcdh,
Dolk, Nudt14, Atp2c1, Plpp7, Lztr1, Il15, Prrg2, Clip1, Cenpk, Sesn1, Lypd1, Susd2, Acvrl1, Eif3m, Tbc1d8b, Setx, Purb, Naa20, Pkdcc, Cacnb1, Tmem242, Col28a1, Zfp689, Lzts1, Mbd6,
Atp2b4, Tle1, Gimd1, H2bc7, Ndufb7, Slc39a13, Aldoc, Spata3, Pigm, Arl3, Slc25a45, Gpr137, Il17c, Dab2, Tspo, Xkr5, Hoxa4, Rcn2, Tsr3, Coq2, Tex44, Anapc7, Med14, Clasp1, Cyc1,
Ankrd46, Cabin1, Slc30a7, Dym, Washc3, Dusp22, Apmap, Taf1c, Hmx1, Ms4a18, Synrg, Nup42, Gm5431, Cul2, Ms4a10, Vdr, Aldh1b1, Ddt, Vps26a, Aldh4a1, Crebrf, Fancd2, Vopp1, Pop7, Gm20449,
Arb2a, Tent4b, C2cd2, Abcc10, Dcaf17, Mrps9, Cabp1, Cad, Slc35f2, Parl, Slc35h1, Slc30a3, Tbc1d15, Prkd3, Trim16, Pnn, Cutc, A3galt2, Mrps30, Casd1, Aff4, Ift80, Ly6g6c, Cep57, Ush1c,
Gtse1, Birc5, Pitpnm3, Arid4a, Spint1, Tesmin, Gclm, Abhd5, Tmem38b, Fhod1, Hid1, Cfap97d1, Dis3l2, Lats2, Cyp4f40, Imp4, Ywhab, Clxn, Krt80, 2610028H24Rik, Pgm2, Vwa1, Aldh9a1, Rims3, Chmp4b,
Spred3, Ebf2, Fam222a, Rab3d, Lvrn, Ttll11, Pigc, Arhgap31, BC029722, Iqgap3, Dicer1, Kdm1a, Rfxap, Osr2, Rnaseh2a, Ncoa2, Acad11, Gng2, Atg9b, Spryd4, Acy3, Fbn2, Cables2, Pax7, Rassf6,
Mthfsl, Ano1, Tns4, Glyr1, Taf1d, Ark2c, Stpg2, Mov10, Cwc25, Isyna1, Ercc5, Tmem184c, Myorg, Cldn24, Tfip11, Esf1, Parp11, Ddc, Gramd2a, Fcgbp, Lmntd1, Slc3a2, Ska3, Ttc4, Elp4,
Npffr1, Tmbim6, Tax1bp3, Slc44a3, Vsig10, Mta2, Tmem176a, Tet3, Mtnd1, Cpsf3, Btbd1, Tgs1, Pm20d1, Smurf2, Pofut1, Unc45a, Trmt9b, Cpe, Pdcd10, Dnajc13, Tfcp2, Iqub, Sh3bp5, Mustn1, Ankef1,
Sar1b, Lemd1, Cenpc1, Apob, Ctsl, Churc1, Tmem220, Nppb, Prmt7, Ubiad1, Ube2q1, Strada, Abca4, Unc119b, Atg5, Nat8f2, Map3k11, Gng10, Grtp1, Tmf1, Trim37, Mmp17, Glt8d1, Trim34b, Eml1,
Phkg2, Gnaz, 4930535I16Rik, Ypel3, Gk, Kpna6, Rnf152, Nr1i2, Mims1, Foxk1, Bcl7c, Cd200, Asah2, Ppp2r2d, Csf1, Stk38l, Slc25a38, Ptbp2, Sesn2, Fbxo11, Serinc1, Klhl28, Pdlim4, Cracr2b, Hdgf,
Kctd3, Camsap1, Dtwd2, Tmcc1, Psmc2, Mtcl2, Itch, Zscan2, Ing5, Ncoa5, Pold2, Zfp747l1, Zfp758, Zc3h12b, Ube2e1, Aff1, Slc15a4, Ttbk2, Tsc22d2, Celf1, Zmiz2, Rbm22, Bmp8a, Phospho2, Clu,
Fkbpl, Raet1e, Atg101, Ppp1r14b, Pou2f1, Slc25a19, Ift46, Gpatch11, Tcl1b2, Clk1, Cemip, Zfp235, Hsd3b7, Hoxc5, Pdgfra, Ttc7b, Osbpl6, Dhx34, Epc1, Stim1, Prag1, Serbp1, Fau, Bace2, Polk,
Zfp787, Phlda1, Trim6, Slc2a7, Mthfd1l, Sidt2, Cyld, Lrp6, Cog1, Csnk1g2, Hnrnph1, Pik3c3, Nr5a1, Ppp1r3f, Ipo5, Myo1e, Prkar2a, Wdcp, Ndufs5, Nipa2, Trhr, Lrrc45, H2aj, Ankrd40, Lrig2,
Ankib1, Acvr1b, Spry2, Zscan20, Thrap3, Npc1l1, Slc33a2, Nktr, Prodh, Zfp69, Rbm39, Psmd6, Rasgrf2, Zfp260, Pnpla8, Rab28, Tmc6, Taf3, Gpd2, Hprt1, Paip2, Mphosph9, Mindy4, Bzw1, Stk16,
Prpf6, Lrrc26, Mgat1, Pir, Nudt4, Txndc17, Akt1s1, Nsmce4a, Gm9925, Rplp1, Crabp2, Trim7, Idh3a, Ints11, Anks6, Aco1, Arfgef2, Fgfr1op2, Slc12a6, Txnl4b, Maf, Kdg4, Psmd9, Commd8, Vamp5,
Cyp3a41a, Copb2, Ccdc74a, Qpctl, Tiparp, Mknk1, Ado, Arl6ip6, Ccdc82, Kif5c, Fbxl7, Mis12, Ankhd1, Raver1, 1810062G17Rik, Polh, Itgal, Ttyh3, Ccdc9b, Pym1, Nudt22, Pa2g4, Tktl1, Ldah, Mcm6,
Tbc1d22b, Larp7, Sf3b3, Rnasel, Guca2a, Dmac1, Rpl7a, Tnfrsf22, Tusc2, Zfp777, Ilf2, Zfp961, Igfn1, Hhipl1, Lrba, Cpne2, Zfp992, Tmem69, Cfb, Rnf113a2, Slc13a5, Nrbf2, Adam19, Cdc45, Arhgdib,
Agfg1, Ccdc22, Prdm9, Bet1l, Steap3, Dnajc11, Erlin1, Isg15, Src, Wdr5b, Jak2, Papola, Kcnk15, Lrrc20, Chst14, Alpi, Cyp4a10, Rapgef4, Immp1l, Dnajc3, Dpp6, Sgpl1, Med18, Pcsk5, 4930519G04Rik,
Rtf1, Casp8, Snx21, Selenbp1, Ubr7, Tapbpl, Tubb6, Zfp82, Rims4, Smg1, BC049762, Mfsd2a, Cnot6, Jrkl, Rnf187, Kansl1l, Ifit3b, Camkk2, Ahsa1, Cep70, Gyg1, Adam9, Entr1, Brd1, Pkd1,
C1d, Sbno1, Nhlrc2, Mzt2, Ddx19a, Gpr156, Tbc1d5, Mmp21, Ptpn21, Prxl2b, Cacng1, Stk10, Bzw2, Cdc73, Fam204a, Ces3a, Eid2b, Ahcyl1, Slc30a10, Prss35, Polr2m, Ubqln2, Rbm48, 4933408J17Rik, Macrod1,
Cep152, Tex261, Cd83, Srprb, Eef2, Ppp1r14bl, Nme4, Zcchc18, Angel1, Borcs6, Adnp, Cux1, Primpol, Acad10, Phldb2, Mus81, Abl1, Ndufa7, H3c2, Mtmr2, Tor1a, Sema4g, Slc36a1, Ctnna3, Apbb2,
Srsf4, Card19, Rdh16, Tomm5, Tnpo1, Cdc42ep3, Mt4, Fam161a, Lztfl1, Inka1, Kif15, Gstm5, Isg20, Cmbl, Prkar1b, Slc28a1, Cops7a, Ephb3, Slc7a7, Slc45a4, Zfp354b, Frrs1, Fancb, Nkx2-9, Dlg2,
Ca3, Abcc1, Mrpl43, Tcf7, C1ql1, Kcnn4, Ppox, Des
